Organism: Homo sapiens
Source: Enrichr library ARCHS4 Cell-lines
Set type: genes most highly and specifically expressed in a cell line or tissue across uniformly processed public RNA-seq samples
Resource: http://amp.pharm.mssm.edu/archs4

Genes (2395):
IVD AKR7A3 CD24P4 THEM5 KRT18P20 BYSL PLA2G2A SEL1L3 TUBBP5 PHF11 OR7E129P CYCSP39 PCSK9 SDC1 PPIAL4D RPL7L1 IFT88 SMIM22 HMGB3P24 FASLG MORF4 TOB1 CACNA1S NUFIP1 KPNA7
HNRNPA3P16 NSF RPL23AP84 DEPTOR CDC42BPG TTLL13 EPN3 ABHD12B NOC2LP1 STK38L ADAMTS15 EIF5AL1 SP6 SCML2P1 ANKRD10 NPM1P10 PRAP1 ZBTB18 KRT8P46 KCNE3 PPIAP33 FMO1 KRT8P18 DUXAP8 DNAAF11
FGF9 TFF3 TRMT112P6 KLK6 RBP2 GLO1 TMEM253 CAPN8 CTAGE8 ERICH4 ITPKA HMGB1P18 CDC42SE2 IFFO2 CALHM3 PTGR1 IGFN1 SLC28A2 CDHR5 IMPA2 RGS6 NAV2 UBQLN4P1 PRKG2 LEMD1
SPTBN5 GNG2 SSTR1 TPSP2 CLEC11A HOXA10 NPM1P46 MAB21L4 TCP10L3 CACNA1E MUC20 SNRPEP6 CANT1 RPS2P7 PLS1 GPR35 VDAC1P6 PON1 F11R KIF21B KRT18P11 SMIM2 ACP3 MRPL30P1 ATP5PBP3
SRSF9P1 GJB3 FANK1 JAKMIP3 BIN2 RBBP4P1 MUC1 HDAC4 RBBP4P3 MED4 SLC45A3 HLA-K KISS1 SERPINB12 IFNWP19 WFDC10A KCNRG EPB41L4B RPS6P22 SPATA25 MROH3P CDH1 BCO1 DDC GATA6
ABO PPIAP9 STAMBPL1 HLA-DRB5 LASP1 LCK TUBB1P1 HMGN2 RIMKLA HNRNPA1P61 HSP90B3P WFS1 COL22A1 KRT18P38 ARSD CATSPER3 COX20P1 GPALPP1 AGR3 TTLL2 MCU EIF4EBP2 EEF1B2P4 IL36R FAM120A
NEK3 CASP5 EEF1GP1 OR7E108P CARMIL3 HSPA8P1 GLCE ACAP2 SPATA13 LURAP1L FXYD2 PON3 PGAP4 SPINT2 KRT8P35 CYCSP45 NANOS2 FAM53B ALDH3B2 ANKRD30BP2 FKBP1C NHLRC1 ATP11A LSR S100A5
ZDHHC20 NMNAT3 ARHGEF5 ZNF860 ZFYVE28 IYD MGAM2 BCL11B SLC35D2 KRT18P15 ENSAP1 PAQR8 TECR PTPRE TMEM191B TPT1P9 WFDC2 QSOX1 UBAC2 PRSS2 ALDH3A1 LY75 SACK1E BAIAP2L2 SORBS1
KRT18P36 KRT8P10 SPDEF HOXC5 ANKRD30B UGT1A1 ASCL5 MYH4 IGKV1OR-2 ITGB6 EEIG1 TSTD1 ZNF72BP RNF157 CLIC6 PIWIL4 KRT8P11 GAD1 BORCS5 KRT18P21 DSG4 RAB43 TMIGD1 ESRP1 ARHGEF10L
MBP HSPA8P5 PLPPR1 MACC1 CRB3 SCAMP2 ZNF807P OR7E87P KRT18P39 RPL4P2 CEMP1 SLC6A7 RPL7L1P13 CALR3 TGM3 SPDYE17 ANKRD22 PPP1R2C IBA57 IRF8 LAT TUBB8B DGKQ RNF183 CCR1
CYP4F24P SINHCAFP1 CTNNA1P1 AKAP11 IDH1 OR4C6 CICP8 YWHAZP3 MUC5B KRT8P7 RPL36A-HNRNPH2 MYRF VWA2 HMGB1P10 PRSS1 TMED6 UNC93B6 PSME2P2 RPL37P6 ABHD17C KRT18P10 SPATA12 LRRTM1 TACSTD2 MRPS10
IQSEC3 PROSER1 FGF18 CREB3L2 DHFR TXLNGY IFI35 SACK1B ERAP1 ALDH4A1 RPS8P10 MLXIPL LDC1P PTMA ABTB2 HGD C13orf42 RPL3P9 SLC7A8 DUSP23 SERPINB1 PAK1 ABCA12 KCNAB2 CABP7
CRIPTO3 GPC4 CNN2P1 CABLES1 HSPA12A MTMR6 KRT18P28 SRL BTF3P4 LRP5L GJB4 RNF141 GALNT12 MESTP1 KRT8P44 HSP90AA6P CARD16 OR7E83P LLGL2 DHRS4L1 UCK2 TTLL6 OR7E145P KRT8P41 PTK6
TNFSF4 MAL2 FAM231B LRRC66 GJB5 SIGIRR MTND4P9 POMP LAMC2 TRBV30 RPL21P2 LYZL4 IL10RB RAP2A SEC16B LGALS9 EIF3IP1 BCL11A RPL7AP25 OSBPL10 SFTPA2 LTK SPCS2P4 SAMD5 KRT80
HLA-G MCM3 PRR5-ARHGAP8 RAB19 HMGB1P20 EIF1AXP1 SPAG8 CAGE1 ABCD3 PPP1R36 MEIG1 CALML5 RPL7P15 PRDM8 LPAR5 CLDN7 FYTTD1P1 VSIG8 CARD11 CACNA1C PCOTH SLC1A4 SQOR PRF1 DNM1P32
TEKT5 MIPEP ASB12 RDM1 KRT18P16 TNFSF10 GOLGA2P8 SRD5A1 SLC22A1 ZC3H13 ATP2A3 ISCA1P1 LRRC58 PRR9 SMAGP RORC P4HB ELF1 SPON2 APOBEC1 RAB7B UCHL3 SPRR3 TFEB BDP1P
SETP2 OR7E161P PPP2R2C COTL1 SPRR1B TNPO1P2 PLA2G2F DIS3 VDAC1 MSLN FTLP2 SLC12A7 UGT1A4 FAM110A CKAP2 TRPM5 PKMP1 ANXA2P1 MXD1 LAMP3 FARP1 FTH1P20 FCRL4 MMP28 GCLC
MVP CREG2 KRT18P19 WDR31 FZD10 TRIM10 RPL21P11 FUT6 RPL7P58 AP1M2 PUDP TPSD1 FAM86JP JMJD7 ADCK5 DRC10 SAXO4 ANKRD35 SPNS3 IDH2 ENPEP PRR5 ALG1L9P UBL3 IL9RP3
CAPN5 PSMA2P3 FGF19 MTMR11 TGM6 ARL4C TOMM20L NAPRT MBNL2 IGFBP2 TAS2R38 LYPD6B DEPDC7 PSMC1P10 ASS1P10 KRT18P37 KLK8 GARIN5A VPS37B TKTL1 MICOS10-NBL1 SLC39A2 ELF3 HMGB1P3 MYO15B
KRT18P25 GJB2 GALR2 RPL12P38 SERPINA4 GCHFR MEP1A PRSS22 NOBOX SORD2P SUCLA2 MSX2 SFN COG3 TBC1D21 SYT8 CD244 LIPK ITGA6 CTR9 OR7E99P CDC42BPA SLC40A1 SAYSD1 EAF2
LDHAP4 KRT18P22 DSTN MACROH2A1 CYP4F12 MRPS31 KALRN MYOM2 ASCL2 AKR1C1 TBPL2 CHN2 PMVK BTBD16 BAMBI ACTBP9 RPL6P25 CD68 ATP5MC1P4 NMBR TTLL12 VPS36 MTRF1 SLC25A5P5 CLIP2
GPR132 RCC2 SLC31A1 COX5BP7 KLK1 DNAJC15 SYPL1 KRT18P9 EPHB6 FABP6 ATP8B1 OR5B21 TRAF5 MFSD2A FRG1EP FAM3D RPL7P47 CLDN2 BTNL8 FEZF1 PRKCQ GALNT9 RNF186 LPAR2 NUDT15
PLGRKT RPL21P10 PLCH1 RALGPS1 METTL15P1 SNRPFP1 RPL12P39 A1CF ATP6V0A4 SETP6 QPCT RXFP4 PRR15 THNSL2 PGC LMO7 OR7E7P EVPL TSPAN15 CFAP61 USP49 HNRNPA3P6 ZNF502 KCNK10 PGAP3
OR7E110P YWHAZP6 GPER1 HMGB1P26 KCNH8 PRPS1P2 TRBV14 MICAL2 EEF1DP5 ZNF511-PRAP1 ALG1L1P HNRNPKP2 LRRC10B RASSF9 MTX1LP CLRN3 VN1R21P ZNF705EP TBC1D29P RPL31P12 CDC42EP4 CNGA1 CSF2 CDK15 KATNBL1P6
DEDD2 RIPK4 SLC44A4 KRT8P24 RPL7L1P11 UQCRFS1P1 TNFRSF11B EPX ERVFRD-3 NOTCH1 FOXP4 CTSD PHB1P3 KIAA0319 ADAMTS17 AGPAT2 FAIM2 SPRY2 RPL7AP38 CA9 MUCL1 PCCA MIPEPP3 TMPRSS4 KRT8
KRT20 FGD5P1 FRMPD3 UNC93B1 SLC45A4 LHX1 DTX2 RPL7P6 CCL24 RPL21P17 YBX2P1 HCG4B PABPC1P2 SDCBP2 RAB11A GLYCTK BATF RASSF10 EEF1E1P1 LRRC28 XPO4 TIAM1 NFKBIB ZDHHC4P1 HNRNPA1P67
CD9 GCOM1 GAPDHP69 LRRC46 PROX1 THEM6 LGALS4 KRT8P13 ARHGAP4 SYT1 TPSB2 EDAR TNFRSF14 TM9SF3 MISP USP17L18 STX19 AKR7L RPL7AP8 MPHOSPH8 TECRP2 ABLIM1 CFAP184 BRI3BP DLEU7
PCP4 ZNF69 SLC6A3 ALDH2 TSC22D1 CHADL ERN2 GCNT3 CTNNBIP1 OLFML3 RPS2P46 TMEM171 DENND1C SHC3 TLR5 HMGA1P5 PLA2G4F ETV7 HNRNPA1P36 SUMO1P3 DNAH6 HNRNPA1P71 UBQLNL SURF6 KRT18P47
EPHB3 PLA2G10 SACK1F FBP1 PRTFDC1 VOPP1 OR7E29P CERT1 SH3YL1 GTF3C5 TTC22 CDCP1 HNRNPKP3 SRP9P1 GOT2P2 EIF1AY TMA16P2 TLDC2 CRACDL CDX1 SOCS5P4 MTIF3 PDS5B OR2A20P SPN
UNC5CL ACE PEX7 PARP4P2 TRIM15 RCBTB1 YBX2 CCNI2 BZW1P1 SLC67A1 ZNF750 LRRC56 IGSF9B SHH KRT8P23 IL18R1 JSRP1 ADAP1 OR7E158P CYMP ECM1 ACTBP1 UGT1A8 GP5 SLC12A2
MYCN KRT18P17 TCN2 MYLK4 TTC9 GNRHR2P1 KRT8P14 SKA3 KLF2 TJP3 RNASE6 RIMBP2 SH3RF2 ACP5 HSPA5 IRX2 KIAA1614 DCAF13P3 SMURF2P1 ACTL10 LDLRAD3 ENPP4 NPM1P6 SLC10A6 VGLL4
EPSTI1 KLHL31 IRF7 RBM47 IFITM10 MFSD1P1 PPP1R2 KRT78 HSPD1P5 GPRC5A EPS8L3 FRAT1 PRR5L XYLT1 TAF8 MTNR1A SLC26A4 KRT8P22 KRT8P9 PPP1R1B PLEKHG7 SNRPEP2 SNX29 VDAC1P1 INHBB
NOP56P3 AQP5 TPT1P6 TM9SF2 CICP2 ATP2C2 STS BMS1P15 CASP6 SAMD12 ANKFN1 SLC5A1 GGT8P GSTA1 CCDC87 EDN3 SORD NPM1P21 CC2D1A MGAT3 BCAS1 KLHL29 KRT8P47 TPP2 ACTRT3
GIPC2 ADAM8 REPIN1 GRIN2D OSR1 TNFSF15 ACTL11P KRT18P18 LRRIQ4 TST ACTR5 THOC3 PRSS3 ABHD13 RGPD2 CENPS RPL32P33 HSD3BP4 S100P GPR156 FOXA3 GOLM1 LDHAP3 HNRNPCP6 SLC1A5
AXIN2 KRT8P37 FTH1P7 BTBD9 RAB42P1 CYP2S1 SP5 RSL24D1P9 LRRC20 MTFR2 CTAGE11P CKLF-CMTM1 FCAMR USP43 GJA5 HNF1B ACRBP TNC INAVA ADD3 TMEM265 DTX2P1 MLEC NAXD TAGLN2P1
TRIM34 UTY EXOC3L1 LRRC31 REEP6 KRTAP4-1 GRK6P1 BCL2L15 RPS7P14 MPST HSD17B12 YWHAQ GSKIP SYNGR4 TLX2 SLC25A46 TNK2 AKR1C8 RBBP8NL GPX2 KRT18P61 LGALS7B PIGX RFC3 TCN1
ANKRD18EP DSG1 ERMP1 SIPA1L2 KRT18P26 ERICH6B PTBP3 FRMD4B KRT8P34 PLEKHB1 KRT18P3 CRYL1 ZDHHC1 TDGP1 SLC16A8 KREMEN1 C1QTNF3-AMACR PLEK2 CA8 CLN5 EIF2S2P4 DNAJA1P3 H2BC19P EPB41L1 CA7
SVIL2P PCK1 LAD1 KCNK6 BICDL2 OR7E15P B3GALT5 PDZK1 BMP4 RPL7P33 BCAN MUC13 RPL21P104 SLCO2B1 ABCC3 SMOX CST7 TMEM238 SNX19P2 SLC25A5P4 SETP3 SLC67A1-AS HNRNPA3P12 GAPDHP25 KRT18P66
NPNT PKM CRYBB3 CASP1 AQP1 MYO10 MSI2 WNT11 CYP4F3 KRT18P8 TPTE2P4 H2BC16P PKMP2 PLA2G4D NOXO1 GOLGA8UP EFCC1 PLA2G4E RLN1 C11orf16 RNF112 AHCYP2 VIL1 CSTB YWHAB
LGALS9B PRSS12 ANXA3 PRSS33 AHI1 SDHCP4 CBX3P9 BAIAP2 RPL7AP4 RPL18AP16 TSPEAR SYNGR2 PLEKHS1 GSDMD KRT18P29 HMGB1P8 OR7E14P TULP3P1 CHCHD2P6 KCNS3 CHST4 SLC26A7 HNRNPA1P47 TMEM45B CKMT1B
RSPH1 B3GNT3 RPL7P36 DGCR5 CDCP2 CACNA2D4 PRKCA ACOT4 TTYH3 B3GALT4 RPL23AP14 YWHAZP7 MYO5C CDHR2 BTF3P5 HNRNPA1P12 XRCC6P2 FAM43A TPMTP1 GAL3ST1 SLC35D3 AKR1C2 HMGB1P12 INTS4P2 RPL10P14
ALG5 TRIM80P H6PD PHF3 SH2D7 ABCC12 IL20RA GALNT4 PSAP RBAK-RBAKDN ANO1 NPSR1 OVOL2 TNK1 PSMB8 TMEM63A WT1 RPL13AP3 TFRC HMGA1P1 RPL38P4 CD82 CYSTM1 GPR160 EPHB2
FTH1P4 ERBB2 GHDC ARHGAP27 SCNN1A MUC20P1 KCNA10 LRRC37A6P FERMT1 RPL9P5 PAX8 TMEM255B FAM3B PALD1 MANSC1 PRB3 SPRR1A EMP2 TMPRSS2 FRMD8P1 DLL4 DAP ATF4P3 SNRPGP2 RB1
RTKN NPM1P23 LPXN BTN1A1 CCL15-CCL14 S100A10 MALL RPS26P13 GRB7 ST6GALNAC5 SLC25A5P6 ADGRG1 THAP12P3 IRAG1 AGMAT SERPINB5 DUSP29 PCMTD2 CXXC5 ARHGAP26 SLC7A7 DDX50P2 TPTE2P5 RPL21P116 ZNF878
BTLA HMGN2P11 LYPLA1P3 EHHADH SLC25A6P2 RPSAP14 MKI67P1 UBE2L4 ARL11 ABHD15 GYG1P1 OTUB2 C1QTNF1 PYCARD NME1-NME2 GGACT TLNRD1 SNX25P1 AGBL2 DOK7 PIBF1 RPP25 HSPA8P8 SLC25A5P1 UGT1A10
SFTA2 PLCD3 CHIA RNF223 AIFM3 EIF4A1P2 LINC00431 FXYD6-FXYD2 HS6ST2 WBP1LP2 TOX3 STYK1 GUCA2A GAPDHP52 POLRMTP1 RIBC2 SQSTM1 ME3 TOMM6 PHLDA1 ZNRF2P1 RPL7P46 PDK3 KRT18P41 AK4P4
MYZAP TPSAB1 TMBIM6 FAM234A ALDH8A1 MYT1 PDIA3P1 TCP10L2 OR7E41P BNIP3P17 SH3TC2 TMCO1 SPRED1 GUCY1B2 IQANK1 GOLT1A LY6H KCNK5 TNNT2 YWHABP2 TMT1B SERINC5 GARIN2 MS4A4E IQSEC3P1
KRT18P42 RPL35AP35 LIPM MTSS1 CDK2AP2 PIWIL1 KRT18P32 HKDC1 MTND2P16 KRT8P21 SYS1-DBNDD2 IGKV1OR2-1 GALNT5 CPD CILK1 HOXA1 UMODL1 KRT18P1 COX5A TPT1P5 CAMSAP3 ZBTB7C GPR55 HEATR4 SYT13
HSPD1P16 MTATP6P2 ATP5F1AP2 GAPDHP64 XRCC6P5 ANP32AP1 TMCO4 POLR1D SGK2 RPL21P119 RPL7AP64 PEDS1-UBE2V1 HLA-DRB3 MARVELD3 OR7E154P SLC7A1 ROPN1B ATL1 TMEM176A RANP6 OR7E4P PIK3C2B GLTPD2 FAM81A GRHL2
UNC93A NEK5 CALB2 COLQ TOB2P1 TMA16P1 ARHGEF16 HERC2P7 CCL15 CTNNA1 ZSWIM5 HOXA11 MFSD6L USH1C HOOK1 ZNF658B RPL35P8 KLHL3 ERCC5 OASL ZNF165 ARHGEF35 AZGP1 RPL36AP39 TLCD2
RPL21P40 HNRNPA1P25 CHMP4B CEACAM6 OR7E163P KRT8P38 USP41P OR7E2P CST3 H2AC10P FAM151A TPPP3 CFAP126 LY6G5C PDCL3P3 CKMT1A HMGB1 AGR2 GRM8 HOXA7 SH3BP1 IGFL1P1 TMEM176B TIGD4 RIPK3
BACE2 CTAGE13P PSD4 ABCC11 IFNGR1 PGDP1 TMPOP2 EHF PGA3 NBEAL2 RGPD3 CEL PRAC2 SBF1P1 RPH3AL ESD RASSF6 RAB14 DNAJC3 TREX2 CIR1P2 HMGB1P13 STARD10 KRT8P5 ITGB7
HNRNPCL4 RPL21P127 NDUFAF1 RPL13P CRB2 CST9L TTBK1 EVX1 ARHGEF38 CYP2C18 PGAM1P7 GAPDHP1 HSPH1 MBOAT2 RPL7AP31 PRODH DOP1B FFAR4 SPSB1 DHRS4L2 OR7E62P ASNSP3 DNAAF19 KLK4 PPP1R14D
GSDMA DTX3L HLA-DRB1 IFT70A ADGRE5 SNTB1 ALG1L3P MYO7B EFNB1 CYP27A1 HMGB1P37 TNNI1 MTCO3P12 TMEM150B PSD2 LYZ TBC1D3K SRD5A1P1 IGFL4 OR7E121P CCR3 TMEM125 GALNT3 H3-3A MYO5B
CTSB SMIM31 KRT23 SLC16A12 GPRC5D ATP5PDP2 SLC46A3 RAB11FIP4 AK2P2 ACADS PADI1 MCF2L NMI STOML3 CBY2 HESX1 HOXA9 RNF43 NRADDP LACC1 ACNATP BUB1B-PAK6 MRPS36P1 UBXN10 GUCA1B
AKNA FDPSP8 KRT8P3 NRROS ASPRV1 BNIP3P3 CCND3 LRRC36 EHD4 DMRTA2 SLC31A2 ARHGEF7 RDH10 GOT2P3 RPL5P8 SLC5A11 FUT8 STXBP1 PI16 NCF4 PTENP1 HMGB1P4 NPM1P22 PKMP5 HNRNPA1P44
LY6G6C TRAV41 HNRNPA1P58 EGLN3 HNRNPA3P1 LRP5 C4BPA CFAP99 TMEM54 MESTP3 FGD3 PRSS16 BTF3P10 ERAP2 SPNS2 MARCO AOC1 AIPL1 MSRB1 RFX8 LY6D HMGB1P11 NECTIN4 MRPS31P5 TMEM139
ZNF214 H2AJ PARD6A GPS2P1 KRT18P49 KPNA3 HMGB1P5 IPO7P2 C1QTNF9B MLPH KRT18P13 RPL23AP26 CASK RPS4XP22 LRP4 MDFI FBXO9 KRT8P8 PKP2 IGFBP4 CMTM2 COG6 ARL14 NUDT16L2P TMC5
SETP22 MUC3A CLDN23 PARP4P1 TRBV6-9 UBE2SP2 NBL1 SH3BGRL2 EEF1B2P6 CLDN4 MAP1LC3A BMP7 FTH1P23 SEMG1 ZNRF3 HNRNPKP4 SLC39A5 NUP58 CASZ1 LYPD6 PTPRN2 SKOR1 NAP1L1P1 COLGALT2 DGAT2
LMNA RPL3P11 SPCS2P1 TRIM31 FTH1P8 RPL7P38 ANKS4B DAB2IP TLR4 DDAH1 TUBB4B PDIA3 GAPDHP74 FA2H JPH1 CALB1 LYZL2 NT5C3AP1 IL1R2 RPS27P15 RFXAP WDR90 LHFPL7 GPR39 SOWAHA
KRT8P39 PAN3 LRRC37A13P SURF4 ABHD2 UBASH3A FCGR1A FAM89A PER3 GYG1P3 GMDS HNRNPA1P28 PHB1P20 DENND2D CYP4F2 SLC17A9 SUPT20H RNF149 ACTN4 SELPLG LINC00265-2P GUCY2EP KRT8P25 C1DP1 LETM1P2
TPRXL CCDC146 KRT8P32 KRT18P46 ALOX12B KRT8P30 LGALS3BP AKR1C5P SAPCD2P1 PPIAP28 ADRA2A MKKS F8A1 CNTNAP2 SLC25A52 ZFPM1 STRCP1 CNN2P4 B4GALNT3 PPIAP22 HFE ZNF572 TNFRSF10C PPDPF ADRA1B
EIF2S2P3 B3GNT8 ARHGEF34P NINJ2 STK24P1 GGT2P PEPD ALOX15 MCTP2 PKP1 GTF3A FBXO39 KIF12 MST1R LPCAT1 CXCR3 RGS17P1 DSCAML1 FRMD5 SORL1 EPCAM PLXNA2 CLDN9 MTCO1P45 IGKV1OR-3
IDSP1 BCL2L14 POU2AF3 TUBAL3 MCCC2 HPDL LRCH1 PEX11G C2CD4D KRT18P14 HNF4A RPL17P22 CYP2B6 GAPDHP38 CDC25B BCLAF1P1 ALG1L7P SIGLEC16 HSDL2 NPIPB8 USP50 SLC16A13 VTCN1 OVOL1 FBXL6
AHCYP7 MRPL42P2 OR7E122P RHOBTB3 UGT1A3 NAA50 CYP4F33P KRT18P34 KBTBD11 ZBTB45P1 HMGA1P8 HSH2D HMGB1P9 FAM91A3P TBCC ACCSL ALG1L8P SLCO1B3 SATB2 EEPD1 RPL21 GLB1L2 ERICH2 THAP12P9 SMYD1
RIN3 TMEM53 RPSAP69 B4GALT5 TUBGCP3 PTP4A1P1 KRT8P50 SLC9A3P3 RPSAP20 PPARGC1A TCF21 ARL6IP1 ARSLP1 SOX30 LILRB5 FCGRT BDH1 HOXA3 TMC6 HTATSF1P2 SIGLEC15 KRT18P40 POF1B CD5 DAGLA
PDCL3P4 BDKRB1 SPATA2 STK24 SALL4P6 NPM1P45 RAD51AP2 TMSB4Y PERP SOWAHD BTC GAPDHP73 HSPA12B TM4SF5 ATP1A1 PPIP5K1 VSNL1 ILDR1 FHP1 ATP5F1EP2 SDR16C5 HMGN2P4 AP3B1 FAM170A EIF4A1P4
KRT8P42 LINC00266-2P FAM111B IL26 TMEM51 HADH CDCA7L PAQR6 PCED1B GAS2 KRT18P51 DUSP22 ZIC5 HCG4P7 RNFT1P2 ATP10B SLC9A3 SPG21 SPINT1 PROM2 OR7E96P BRD7P2 FRS3 CDX2 DHRS12
NAP1L1P3 BTBD10P1 XKR6 CDC50B CALHM1 NTSR1 EPHA4 GINS1 NPM1P12 RPSAP74 KRT18P67 XPOTP1 SLC1A7 LRRC37A9P RSL24D1P2 RPL35AP3 SNX19P3 PRICKLE4 CYP2J2 EIF2S2P2 KRT19P3 UPK3B UTP14C RPL24P2 DOCK9
RPS2P55 B3GNT5 MYCL RPL32P28 HDHD3 KRT18P65 INPP5D PMS2P5 RPS23P9 HMGCS2 NEURL2 TRBV7-3 RHBDF2 PLPP2 ADCY10P1 CYP2D8P SLC52A2 TNNI3K TMC4 KRT18P56 PARP4 GPR15 HBS1L PFKFB2 RPL21P4
XRCC6P4 KRT8P49 CPNE4 CRYBG2 HSD3B2 ZNF703 ZNF705A LINC01556 AKR1B10 IL17D RASGEF1B EIF4BP7 CBLN1 BMS1P12 GOLGA8G HSD3BP5 ST13P5 CDADC1 HNRNPFP1 RNF128 RPL34P33 C1QB SPACA4 REPS2 LDHD
ASTL OR2A14 SLC22A3 ATF4P2 HMGN2P41 ITM2B BARX2 PIH1D2 KRT18P68 COBL ZNF311 NTMT2 RPL19P18 SLC27A2 BRCA2 WDR72 LDHAP7 CYP39A1 TSPO2 CD46 CEACAM5 HENMT1 PRR15L ZSCAN12P1 TXN
DNAJA1P2 RIPPLY1 TNS4 KRT8P33 ZNF488 SYT7 DCST2 CXCR4 POMZP3 IL17RE CTNNA2 MEMO1P1 ZNF575 C1QL3 TFF2 HNRNPKP1 UBA52P6 SCML4 ZACN RIIAD1 BTNL3 ARPIN AKR1C4 ADA TUBB8P10
NPM2 RNF6 HSD3B1 CALML3 PKMP4 ELMO3 KRT18P55 S100A4 EIF4A1P5 PTMAP3 SLC52A3 EIF3FP3 CLYBL SEMA4D DPP4 ADGRG5 MGST3 CST9 LRTM3 ACBD7 OR7E10P SLC44A3 PRSS51 GABRB3 GPR19
KRT8P17 TBPL1 IL22RA1 RPL7P22 ACY3 GPD1 SPPL3 CEMIP KRT74 IRS2 RPL7AP6 ZDHHC12 ARHGEF19 CGN ENGASE MED20 HSD17B11 OR7E91P TMPRSS13 AMACR TNFRSF1B AFAP1L2 GZMA SKAP1 OR7E102P
MARCKSL1 INTS6P1 SDR42E1 MICU2 UGT1A2P CPSF4L OR7E157P LY75-CD302 EIF4EBP3 DQX1 UBR1 CFAP53 MT1G TNIK OR7E117P KLF13 HABP2 BCL2L11 ERMN OBI1 KLK3 HPGD SUPT16HP1 CMTM1 NOS1AP
PPIAP13 ANXA4 LCN2 KCNJ2 GAPDHP63 IL17RD ARSL FUT3 MSLNL RPS15AP38 EIF4A1P9 B2M LGALS3 LFNG ERBB3 SLC37A1 FTH1P11 NDFIP2 MARK2P9 KRTCAP3 CNKSR1 SULT2B1 CIMAP2 TFF1 RASSF7
SLPI FPGT-TNNI3K RAB25 KCTD14 NEBL KRT19P1 CLN6 KLK10 RPS4XP14 TCF7 FSIP1 CATSPER1 HMGN2P17 ITGB4 UGT8 ACSL5 RPL21P42 HMGB1P28 HNRNPA3P13 OAS1 FAM177B AOAH NSUN7 H3-5 RAPGEFL1
ARSH TYR ATF4P1 MGAT4A UFM1 KRT19 KRT8P45 RCN1P1 RTP4 RPL7P11 RTN3P1 PDILT NIPAL1 EEFSEC CAPN3 ANGPTL5 FAM201B ENPP5 CPT1A ST6GALNAC1 TIMP4 DHFRP1 TIMCCP1 SAMD15 FHDC1
RPL31P7 KRT18P48 BTF3P13 GNA15 CPNE6 FUT2 FARP2 APOD TEX30 HIGD1B CTSS TRPV6 USPL1 SFTPA1 GAPDHP22 KLHL25 LIMK2 HNF4G TRERF1 FMN1 SLC26A9 ASB4 PROS1 KRT6B VPS4B
TRIM2 GTF2F2 YWHAZP2 OXGR1 UPK3BP1 KITLG PPP1R2B HNRNPA1P60 SBF1 CD24 OR7E1P ERP29P1 CPLX1 ISL1 KRT18P52 NCAPD2P1 DGCR6 OR7E125P HNF1A EXOSC3P1 TMEM9B MYO1A FGFR4 OTOGL DUXAP2
IPO8P1 FANCF BAAT VPS25P1 GADD45G KRT8P2 CAPN9 BORA MYH14 CCRL2 TMEM238L NRL HNRNPA3P5 LGMNP1 NOD2 IQGAP1 FUT4 PRELID1P1 PBX4 CA3 SMOC2 CFAP52 PPIAP16 TSPAN32 HCN1
FAM27D1 SMIM5 MYB ANO9 SREBF1 HSPE1P3 H3P6 AMOT UGT1A5 CELF3 NKD1 ABCG1 HNRNPABP1 PAK6 AANAT PCNA ZBTB45P2 RCN1P2 SLC9A2 MAP3K5 RASSF3 NACA3P MRPL57 GMCL1P2 DTX4
HNRNPA1P26 GAPDHP40 S100A11 TGFA F8A3 RAB20 TSPAN8 KLK14 ASIC2 PLEKHA6 GLRXP3 CAVIN3 MAP1LC3B2 LRRC1 SLC25A5P9 BSPRY GAPDHP46 TLK1P1 CTAGE15 LRRC37A12P LIPH CRIPTO AZGP1P1 TMEM62 VILL
PLA2G2E UGT1A6 RARRES1 EFHD2 PKP3 CNN2P6 NKD2 RAB15 AKR1B10P1 RFK LNX2 ILDR2 GRAMD4P7 OR7E22P CPSF1P1 HMGB1P45 FXYD3 ST14 TMEM92 MLXIP DND1P1 H1-0 TMPRSS11E KRT8P20 GRIN2B
CLDN3 ALDH1A1 RAB4B-EGLN2 TP53TG5 RALGAPA2 NEK2P4 TNFRSF6B GJB1 SLC25A3P1 KRT8P19 ADAM19 UGT2A3 FAM209B PABPC3 ZNF402P SPTLC2 NIPAL2 SAMD9L RPL21P131 C1orf116 TPT1P3 CXCR1 SLC35A5 FAM174B PRDX1P1
TPT1P4 TMEM191A RPL19P13 SLC28A3 FEM1C CYCSP25 KRT18P23 BNIP3P4 CMTM8 OR56B4 RPS4XP16 APOBEC2 ISM1 ZNF763 CHST11 ZMYND12 HNRNPA1P55 HSPA8P9 FNIP2 HERC2P10 STX3 COX6B1P4 LAMP5 SLC2A12 RPL7AP14
RPL23AP39 KRT16P2 RPL35P1 CCR6 RNASE1 TSSK6 BICDL1 H3C8 TTC39B MTMR8 EPS8 NCKAP5 KRT8P1 MIOX OARD1 ARFIP1 RPS14P8 SLC7A5 MCIDAS H3P16 H3P44 LEKR1 EPHX4 HSD17B3 KLK7
ABCD1 PIP5K1B MAP2K6 SLC44A1 SLC16A5 GEMIN8P4 UBR2 ENPP7P11 KLF5 PHGR1 TINAG HMGN1P35 GPA33 KRT18P64 OLFM4 PIK3AP1 GLS2 SOWAHB CATSPERQ TINAGL1 STK39 RPL7P57 SULT1C3 MPZL2 CRACR2A
HLA-DQB1 HUNK ESPNP PRH1 EIF4A2P3 DUSP4 SUDS3P1 RPL23AP48 SLC35E1P1 RPL7L1P9 IRF6 SYK PTPN6 DMRT2 YWHAZ ASB13 TEX12 CCT7P2 NOP56P1 TSPAN5 KCNQ1 RPL7AP71 LGALS9C FAM187A TPK1
CBLC OR7E24 IL9R GLYATL1P4 BIVM-ERCC5 MAP7 CDC14B BIK TRPM2 HAS3 AKR1C7P ALDH3A2 SPO11 RPS24P8 AKR1C3 KRT8P36 LRATD2 CCER2 DIP2C-AS1 CDA AKAP1 TMPRSS5 DNAJA4 FAM169A FOXQ1
FAM86HP CCK ENTREP2 BDKRB2 MVB12B FGF3 NFAM1 BIN1 DPEP1 KDM5D NPAS2 ADGRG7 TGM5 UNC93B4 GRAMD1C ADCY4 TPT1 PMS2P9 HOXA13 TMEM14A EIF4A1P10 EEF1AKMT1 GRK1 IFIT1P1 MIR1199
ODAD2P1 DNAH9 PKHD1 EFNB2 SLC39A11 ACTG1P16 KRT18 NBR1 KRT8P48 TSPAN14 SLAMF6 RPL7P16 RPL7P50 H3P12 ERLN FGD5 STK32C KIF4B PITX1 NIBAN2 AACS SPINK4 DDX3Y TLX1 NCBP1
LIPC FOXA2 PTAFR HSP90AA4P ACTG1 KRT8P31 GIMAP2 PARP1P1 KRT18P27 TFCP2L1 HNRNPCL2 ANKEF1 SLC24A3 PDX1 PRRG4 PRRG2 KDF1 ARHGEF3 TCHH GOLGA7B NSRP1P1 ZNF816-ZNF321P DNLZ ADGRF4 MYADML2
PPARG SSBP3 RUNX1 R3HDML FAM110C CDH17 LGR5 SHF RASA1 KRT18P44 C1QTNF3 NET1 CTAGE4 YWHAZP5 MYO5BP3 BRIX1P1 LDHAP5 PSAT1P1 MGAT5 VRTN S100A6 NHERF4 MRPS31P4 CCNO SAP18
NQO1 TRBV29OR9-2 NFYA CAPN6 PHETA2 DEGS2 TERF1P2 RPL7AP33 TMEM154 PITX2 VIPR1 RAB37 SUCLA2P1 PCDH1 FDPSP7 GAPDHP31 OR2A7 FAT1 KRT5 CPNE9

Set: COLO 205
